# cilium organization (GO:0044782)

Organism: Drosophila melanogaster
Source: FlyEnrichr library GO Biological Process 2018
Set type: genes annotated to a Gene Ontology biological process

Genes (76):
- ana1 (anastral spindle 1)
- ana3 (anastral spindle 3)
- Arl6 (ADP ribosylation factor-like 6)
- atk (artichoke)
- B9d1 (B9d1)
- BBIP1 (BBSome interacting protein 1)
- BBS1 (Bardet-Biedl syndrome 1)
- BBS4 (Bardet-Biedl syndrome 4)
- BBS5 (Bardet-Biedl syndrome 5)
- BBS8 (Bardet-Biedl syndrome 8)
- BBS9 (Bardet-Biedl syndrome 9)
- btv (beethoven)
- Bug22 (Basal body up regulated gene 22)
- Cby (Chibby)
- Cc2d2a (Coiled-coil and C2 domain containing 2A)
- Cdlc2 (Cytoplasmic dynein light chain 2)
- Cep135 (Centrosomal protein 135kDa)
- Cep290 (Centrosomal protein 290kDa)
- CG10874 (uncharacterized protein)
- CG11760 (uncharacterized protein)
- CG13999 (uncharacterized protein)
- CG14105 (uncharacterized protein)
- CG14367 (uncharacterized protein)
- CG14995 (uncharacterized protein)
- CG15208 (uncharacterized protein)
- CG3062 (uncharacterized protein)
- CG3085 (uncharacterized protein)
- CG32819 (uncharacterized protein)
- CG42366 (uncharacterized protein)
- CG6652 (uncharacterized protein)
- CG7352 (uncharacterized protein)
- CG7886 (uncharacterized protein)
- Cluap1 (Clusterin associated protein 1)
- cos (costa)
- ctp (cut up)
- Dhc16F (Dynein heavy chain at 16F)
- dila (dilatory)
- dnd (dead end)
- dtr (defective transmitter release)
- DZIP1 (DZIP1)
- Efhc1
- fu (fused)
- IFT20 (Intraflagellar transport 20)
- IFT43 (Intraflagellar transport 43)
- IFT46 (Intraflagellar transport 46)
- IFT52 (Intraflagellar transport 52)
- IFT54 (Intraflagellar transport 54)
- IFT57 (Intraflagellar transport 57)
- Klp64D (Kinesin-like protein at 64D)
- LRR (Leucine-rich repeat)
- nompB (no mechanoreceptor potential B)
- OSCP1 (Organic solute carrier partner 1)
- Oseg1 (Outer segment 1)
- Oseg2 (Outer segment 2)
- Oseg4 (Outer segment 4)
- Oseg5 (Outer segment 5)
- Oseg6 (Outer segment 6)
- pnut (peanut)
- rempA (reduced mechanoreceptor potential A)
- Rilpl (Rab interacting lysosomal protein like)
- Root (Rootletin)
- sac (sterile affecting ciliogenesis)
- Sas-4 (Spindle assembly abnormal 4)
- Septin1 (Septin 1)
- Septin2 (Septin 2)
- Septin4 (Septin 4)
- Septin5 (Septin 5)
- Tektin-A (Tektin A)
- Tektin-C (Tektin C)
- tilB (touch insensitive larva B)
- TMEM216 (Transmembrane protein 216)
- Ttc26 (Tetratricopeptide repeat domain 26)
- Ttc30 (Tetratricopeptide repeat domain 30)
- TTLL3B (Tubulin tyrosine ligase-like 3B)
- unc-119 (unc-119)
- yuri (yuri gagarin)
